# zymogen granule membrane

Organism: Rattus norvegicus
Source: Gene Ontology annotations
Aspect: cellular component
Evidence codes: EXP inferred from experiment; IDA direct assay; IEA electronic annotation; ISO sequence orthology; ISS sequence or structural similarity

The lipid bilayer surrounding a zymogen granule.

Genes annotated directly (17):
- Gp2 (glycoprotein 2): located in, IDA PMID:1999417; EXP PMID:6479170; IEA; ISO
- Dmbt1 (deleted in malignant brain tumors 1): located in, ISS; ISO
- Scamp1 (secretory carrier membrane protein 1): located in, IEA; ISO
- Tmed2 (transmembrane p24 trafficking protein 2): located in, IDA PMID:8663407
- Rab5al1 (Rab5a, member RAS oncogene family-like 1): located in, IDA PMID:8166729
- Stx3 (syntaxin 3): is active in, ISO | located in, ISO
- Kcnq1 (potassium voltage-gated channel subfamily Q member 1): located in, IDA PMID:18216164
- Tmed10 (transmembrane p24 trafficking protein 10): located in, IDA PMID:17101722; IDA PMID:8663407; ISO
- Slc9a4 (solute carrier family 9 member A4): located in, EXP PMID:9610358; IEA
- Stxbp2 (syntaxin binding protein 2): is active in, ISO | located in, ISO
- Vamp2 (vesicle-associated membrane protein 2): located in, ISO
- Pnliprp2 (pancreatic lipase related protein 2): located in, IDA PMID:8486693; IEA
- Zg16 (zymogen granule protein 16): located in, IDA PMID:10648640
- Sycn (syncollin): located in, EXP PMID:11389693; IEA
- Rab27b (RAB27B, member RAS oncogene family): located in, IDA PMID:15451418
- Rab5a (RAB5A, member RAS oncogene family): located in, IDA PMID:8166729
- Clca1 (chloride channel accessory 1): located in, IDA PMID:18616988

Genes annotated directly: located in, ISS; IEA; ISO (4):
Vamp8, Cuzd1, Anxa4, Slc30a2

Identifier: GO:0042589
Parent terms: is a secretory granule membrane; part of zymogen granule
